Gene list: hypertelorism
Species: Homo sapiens
Database: Harmonizome dataset HPO Gene-Disease Associations
Description: Interpupillary distance more than 2 SD above the mean (alternatively, the appearance of an increased interpupillary distance or widely spaced eyes). (Human Phenotype Ontology, HP_0000316)
Link: http://compbio.charite.de/hpoweb/showterm?id=HP:0000316
Set type: phenotype
Association: gene-phenotype associations by mapping disease genes to disease phenotypes
Measurement: association by data aggregation

Genes (328):
RECQL4, DDR2, MT-ND1, TMEM237, ZEB2, ZMPSTE24, ABCC9, AHDC1, B3GAT3, FBN1, LRP2, RAF1, DNMT3B, FGF20, CD79B, MT-CO1, GLE1, GPC4, MID1, BRIP1, PIEZO2, SLC26A2, ALX4, COMT, ESCO2,
FRAS1, EPHX1, PYCR1, LRRC8A, FGF10, BLNK, AVP, MOCS2, CC2D2A, NF1, ARVCF, RB1, FANCF, DPM1, TBX4, PIK3R2, FAT4, ZBTB24, KMT2A, FIG4, EFEMP2, ADK, EIF2AK3, FANCC, EHMT1,
NSD1, FAM111A, FGD1, AKT1, CRBN, COL3A1, B9D1, FAM20C, SHOC2, POLR1D, IGLL1, TMCO1, LIG4, ACTG1, WNT5A, PTDSS1, HIRA, MOCS1, NELFA, NRAS, FGFR3, SMS, IL11RA, A2ML1, POC1A,
ZSWIM6, FUCA1, RPL35A, ITGA8, ATRX, DDX59, SNAP29, EFNB1, DHCR7, PAFAH1B1, FANCE, FOXC1, FANCG, STAT3, TFAP2A, TMEM67, UFD1, MASP1, GRIP1, RAPSN, PTCH2, MAP2K2, ZBTB18, ASXL1, CHST14,
TMEM216, ALDH18A1, ACOX1, LRPPRC, CHD7, FANCL, SEMA5A, PGAP3, SKIC2, OFD1, TBCE, PTEN, GLI3, FGF3, RUNX2, PAX3, ABCD3, MT-TS1, RIPK4, CNTN1, FH, UBE3B, PALB2, FLII, GPC3,
PEX6, SLC29A3, JAG1, HSPG2, UMPS, TRAPPC9, GBA1, HSD17B4, TCOF1, ATP6V0A2, WDR35, TRIM37, LTBP4, ACTB, COLEC11, TWIST1, CCND2, GJA1, VSX1, TCF3, HBA2, ALG1, MT-ND4, MEF2C, SOST,
PIGL, SALL4, RPGRIP1, SH3PXD2B, PIGV, FANCA, PIGO, CBL, LBR, NBAS, KAT6B, PIK3R1, DCHS1, ANK1, PTH1R, ALX3, NFIX, CCDC22, ABCD4, KIF7, STAMBP, SKI, MED12, CASK, MT-CO3,
ERF, COL27A1, RPS6KA3, SPRED1, PDE4D, PRKAR1A, NOTCH2, FANCD2, EPG5, MAP2K1, SLX4, BUB1B, ADAMTS2, CHL1, FANCI, BRAF, GP1BB, GK, TGFB2, SETBP1, ZIC2, KIFBP, PEX3, KCNJ2, RPGRIP1L,
MT-CO2, RIT1, SUFU, RAI1, CHST3, FREM2, SLC2A10, CTNND2, MT-TH, B9D2, SKIC3, AGA, MEGF8, CHRND, STRADA, IGHM, MT-TF, FLNB, IRX5, SIM1, DOCK6, SOS1, PITX2, LRP4, SMAD3,
SMAD4, BMPER, WDPCP, LETM1, MT-TQ, ACY1, CNTN4, SRD5A3, KRAS, DOK7, C12orf57, TGFBR1, HRAS, CHRNA1, FBLN5, FGFR1, B3GLCT, COX7B, ANTXR1, TBX1, TMEM231, PEX5, SH2B1, PTCH1, SPINT2,
AKT3, TCF12, COL11A1, LMNA, COL2A1, RET, FANCB, PDHX, POR, TGFB3, IL1RAPL1, PHGDH, ALX1, MT-TW, WASHC5, USB1, TFAP2B, FREM1, PSAT1, AMER1, CEP290, BRCA2, TGFBR2, MYH3, ROR2,
PEX1, TCTN3, PEPD, MMP2, INPPL1, SEC23A, GNE, ERCC4, ELN, PAX2, MT-TS2, MAN1B1, ARID1B, RAB40AL, BPNT2, COL11A2, NSUN2, LRP5, ANKRD11, MT-TL1, RPS19, FLNA, PIK3CA, BMP2, NSD2,
MT-ND5, MIPOL1, MKS1, SOX9, TCTN2, YWHAE, HBA1, FGFR2, CHRNG, GLB1, SPART, CCBE1, MT-ND6, ANKH, POLR1C, EZH2, ADAMTSL2, TBX2, PTPN11, CD79A, RAD51C, INSR, RMRP, SLC12A6, SCARF2,
HDAC8, FANCM, SEMA3E
